# Auditory hallucination

Organism: Homo sapiens
Source: Human Phenotype Ontology gene annotations

Perception of sounds without auditory stimulus.

Genes with this phenotype in their diseases (20):
- LRRC7 (leucine rich repeat containing 7): autosomal dominant intellectual developmental disorder 77 (OMIM:621415, 1/1)
- NPRL3 (NPR3 like, GATOR1 complex subunit): Familial focal epilepsy with variable foci (ORPHA:98820, occasional)
- LGI1 (leucine rich glioma inactivated 1): Epilepsy with auditory features (ORPHA:101046, very frequent)
- PDGFRB (platelet derived growth factor receptor beta): skeletal overgrowth-craniofacial dysmorphism-hyperelastic skin-white matter lesions syndrome (OMIM:616592, 1/2)
- CLN6 (CLN6 transmembrane ER protein): ceroid lipofuscinosis, neuronal, 6B (Kufs type) (OMIM:204300)
- CEP85L (centrosomal protein 85L): lissencephaly 10 (OMIM:618873, 1/13)
- NPRL2 (NPR2 like, GATOR1 complex subunit): Familial focal epilepsy with variable foci (ORPHA:98820, occasional)
- SCN3A (sodium voltage-gated channel alpha subunit 3): Familial focal epilepsy with variable foci (ORPHA:98820, occasional)
- TTR (transthyretin): amyloidosis, hereditary systemic 1 (OMIM:105210, 1/4)
- SON (SON DNA and RNA binding protein): ZTTK syndrome (ORPHA:500150, occasional)
- DEPDC5 (DEP domain containing 5, GATOR1 subcomplex subunit): Familial focal epilepsy with variable foci (ORPHA:98820, occasional)
- CDH2 (cadherin 2): agenesis of corpus callosum, cardiac, ocular, and genital syndrome (OMIM:618929, 1/8)
- CSF1R (colony stimulating factor 1 receptor): leukoencephalopathy, diffuse hereditary, with spheroids 1 (OMIM:221820, 1/3)
- FIG4 (FIG4 phosphoinositide 5-phosphatase): Bilateral parasagittal parieto-occipital polymicrogyria (ORPHA:208441, occasional)
- CACNA1A (calcium voltage-gated channel subunit alpha1 A): migraine, familial hemiplegic, 1 (OMIM:141500)
- DNAJC5 (DnaJ heat shock protein family (Hsp40) member C5): ceroid lipofuscinosis, neuronal, 4 (Kufs type) (OMIM:162350)
- NOTCH3 (notch receptor 3): autosomal recessive cerebral arteriopathy with subcortical infarcts and leukoencephalopathy 1 (OMIM:621295, 1/1)
- MMACHC (metabolism of cobalamin associated C): Methylmalonic acidemia with homocystinuria, type cblC (ORPHA:79282, occasional)
- RELN (reelin): Epilepsy with auditory features (ORPHA:101046, very frequent)
- MICAL1 (microtubule associated monooxygenase, calponin and LIM domain containing 1): Epilepsy with auditory features (ORPHA:101046, very frequent)

Identifier: HP:0008765
Synonyms: Hallucinations of sound; Hearing sounds
Parent terms: is a Hallucinations
